PMC2896697-425939.f1.xls-UP-hsa-mir-1272
Homo sapiens, Enrichr library Rummagene signatures

Study: PMC2896697
Set type: gene sets mined from supplementary tables of open-access papers
Resource: https://rummagene.com/

Labelled up (90):
- AASDHPPT (aminoadipate-semialdehyde dehydrogenase-phosphopantetheinyl transferase)
- AFG1L (AFG1 like ATPase)
- AKAP6 (A-kinase anchoring protein 6)
- AMBRA1 (autophagy and beclin 1 regulator 1)
- AP1AR (adaptor related protein complex 1 associated regulatory protein)
- APAF1 (apoptotic peptidase activating factor 1)
- ARHGAP21 (Rho GTPase activating protein 21)
- ATG12 (autophagy related 12)
- ATP11A (ATPase phospholipid transporting 11A)
- ATP5MK (ATP synthase membrane subunit k)
- BCL11A (BCL11 transcription factor A)
- CCL20 (C-C motif chemokine ligand 20)
- CDK14 (cyclin dependent kinase 14)
- CELF2 (CUGBP Elav-like family member 2)
- CHD9 (chromodomain helicase DNA binding protein 9)
- CXCL12 (C-X-C motif chemokine ligand 12)
- DACH1 (dachshund family transcription factor 1)
- DCAF7 (DDB1 and CUL4 associated factor 7)
- DDX50 (DExD-box helicase 50)
- DGKG (diacylglycerol kinase gamma)
- DIAPH2 (diaphanous related formin 2)
- DLG3 (discs large MAGUK scaffold protein 3)
- EDAR (ectodysplasin A receptor)
- EML4 (EMAP like 4)
- ENAH (ENAH actin regulator)
- EPC2 (enhancer of polycomb 2)
- ESRRG (estrogen related receptor gamma)
- F13A1 (coagulation factor XIII A chain)
- FAM168B (family with sequence similarity 168 member B)
- FOXK2 (forkhead box K2)
- FOXN2 (forkhead box N2)
- FOXN3 (forkhead box N3)
- FRMD6 (FERM domain containing 6)
- GATA3 (GATA binding protein 3)
- HAPSTR1 (HUWE1 associated protein modifying stress responses)
- HBS1L (HBS1 like translational GTPase)
- HIP1 (huntingtin interacting protein 1)
- HIPK2 (homeodomain interacting protein kinase 2)
- HIVEP2 (HIVEP zinc finger 2)
- HYAL3 (hyaluronidase 3)
- IGBP1 (immunoglobulin binding protein 1)
- IGBP1C (IGBP1 family member C)
- KANSL1 (KAT8 regulatory NSL complex subunit 1)
- KCNN2 (potassium calcium-activated channel subfamily N member 2)
- KLHL6 (kelch like family member 6)
- KMT5A (lysine methyltransferase 5A)
- KPNA1 (karyopherin subunit alpha 1)
- LETM1 (leucine zipper and EF-hand containing transmembrane protein 1)
- LRP2BP (LRP2 binding protein)
- LRRC58 (leucine rich repeat containing 58)
- LYRM7 (LYR motif containing 7)
- MAML3 (mastermind like transcriptional coactivator 3)
- MBOAT1 (membrane bound glycerophospholipid O-acyltransferase 1)
- MECP2 (methyl-CpG binding protein 2)
- NCKAP1L (NCK associated protein 1 like)
- NDEL1 (nudE neurodevelopment protein 1 like 1)
- NMT2 (N-myristoyltransferase 2)
- NOVA1 (NOVA alternative splicing regulator 1)
- PEG10 (paternally expressed 10)
- POLR2J (RNA polymerase II subunit J)
- POLR2J2 (RNA polymerase II subunit J2)
- POLR2J3 (RNA polymerase II subunit J3)
- PRDM10 (PR/SET domain 10)
- PTPN11 (protein tyrosine phosphatase non-receptor type 11)
- RAB6A (RAB6A, member RAS oncogene family)
- RAB6C (RAB6C, member RAS oncogene family)
- RAB6D (RAB6D, member RAS oncogene family)
- RANBP3 (RAN binding protein 3)
- RBPMS2 (RNA binding protein, mRNA processing factor 2)
- RC3H1 (ring finger and CCCH-type domains 1)
- REG3G (regenerating family member 3 gamma)
- SAR1B (secretion associated Ras related GTPase 1B)
- SGTB (small glutamine rich tetratricopeptide repeat co-chaperone beta)
- SLC12A6 (solute carrier family 12 member 6)
- SLC24A4 (solute carrier family 24 member 4)
- SLC38A1 (solute carrier family 38 member 1)
- SLC4A8 (solute carrier family 4 member 8)
- SMIM3 (small integral membrane protein 3)
- SRSF1 (serine and arginine rich splicing factor 1)
- STXBP5L (syntaxin binding protein 5L)
- TCERG1L (transcription elongation regulator 1 like)
- TET2 (tet methylcytosine dioxygenase 2)
- TNRC6B (trinucleotide repeat containing adaptor 6B)
- UBE2B (ubiquitin conjugating enzyme E2 B)
- WASL (WASP like actin nucleation promoting factor)
- XPO6 (exportin 6)
- XTBD1 (XRN2 binding domain containing 1)
- YLPM1 (YLP motif containing 1)
- ZC3H6 (zinc finger CCCH-type containing 6)
- ZDHHC21 (zDHHC palmitoyltransferase 21)
